GO term: lymphoid lineage cell migration into thymus
Species: Canis lupus familiaris
Database: Gene Ontology annotations
Description: The movement of a lymphoid lineage cell (also called a lymphoid lineage restricted progenitor cell) into the thymus. Lymphoid lineage cells enter and exit the thymus several times as part of this process.
Identifier: GO:0097535
Synonyms: lymphoid lineage restricted progenitor cell migration into thymus
Parent terms: is a lymphoid lineage cell migration
Aspect: biological process
Evidence codes: IEA electronic annotation

Genes annotated directly (2):
- BCL11B (BCL11 transcription factor B): involved in, IEA
- FOXN1 (forkhead box N1): involved in, IEA
